GO term: positive regulation of mRNA 3'-end processing
Species: Macaca mulatta
Database: Gene Ontology annotations
Description: Any process that activates or increases the frequency, rate or extent of mRNA 3'-end processing.
Identifier: GO:0031442
Synonyms: up regulation of mRNA 3'-end processing; up-regulation of mRNA 3'-end processing; upregulation of mRNA 3'-end processing
Parent terms: is a regulation of mRNA 3'-end processing; is a positive regulation of mRNA processing
Regulates: positively regulates mRNA 3'-end processing
Aspect: biological process
Evidence codes: IEA electronic annotation

Genes annotated directly: involved in, IEA (4):
- CDC73 (cell division cycle 73)
- NCBP2 (nuclear cap binding protein subunit 2)
- DHX36 (DEAH-box helicase 36)
- NCBP1 (nuclear cap binding protein subunit 1)
